Disease: microcephaly-capillary malformation syndrome
Species: Homo sapiens
Database: GenCC gene-disease validity submissions
Identifier: MONDO:0013659

Genes (1):
- STAMBP (STAM binding protein): strong (autosomal recessive, Labcorp Genetics (formerly Invitae)) PMID:249812 PMID:282894; supportive (autosomal recessive, Orphanet) PMID:23542699; strong (autosomal recessive, PanelApp Australia) PMID:23542699 PMID:25266620; definitive (autosomal recessive, G2P) PMID:23542699 PMID:27531570
